Gene list: TG(22:1(13Z)/18:4(6Z,9Z,12Z,15Z)/22:5(7Z,10Z,13Z,16Z,19Z))
Species: Homo sapiens
Database: Harmonizome dataset HMDB Metabolites of Enzymes
Link: http://www.hmdb.ca/metabolites/HMDB51830
Set type: metabolite
Association: protein-metabolite associations by manual literature curation
Measurement: association by literature curation

Genes (34):
- MOGAT1 (monoacylglycerol O-acyltransferase 1)
- LIPF (lipase F, gastric type)
- PNLIPRP2 (pancreatic lipase related protein 2 (gene/pseudogene))
- APOE (apolipoprotein E)
- CPT2 (carnitine palmitoyltransferase 2)
- APOA5 (apolipoprotein A5)
- MGLL (monoglyceride lipase)
- PNLIPRP1 (pancreatic lipase related protein 1)
- PNPLA3 (patatin like domain 3, 1-acylglycerol-3-phosphate O-acyltransferase)
- LPL (lipoprotein lipase)
- PNLIP (pancreatic lipase)
- SLC27A1 (solute carrier family 27 member 1)
- MOGAT3 (monoacylglycerol O-acyltransferase 3)
- APOA1 (apolipoprotein A1)
- LIPC (lipase C, hepatic type)
- CPT1A (carnitine palmitoyltransferase 1A)
- P4HB (prolyl 4-hydroxylase subunit beta)
- MOGAT2 (monoacylglycerol O-acyltransferase 2)
- CD36 (CD36 molecule (CD36 blood group))
- APOB (apolipoprotein B)
- PLB1 (phospholipase B1)
- DGAT2 (diacylglycerol O-acyltransferase 2)
- LIPG (lipase G, endothelial type)
- CEL (carboxyl ester lipase)
- LIPE (lipase E, hormone sensitive type)
- CETP (cholesteryl ester transfer protein)
- DGAT1 (diacylglycerol O-acyltransferase 1)
- LIPA (lipase A, lysosomal acid type)
- APOA4 (apolipoprotein A4)
- CPT1B (carnitine palmitoyltransferase 1B)
- MTTP (microsomal triglyceride transfer protein)
- PNPLA4 (patatin like domain 4, phospholipase and triacylglycerol lipase)
- APOC3 (apolipoprotein C3)
- CES1 (carboxylesterase 1)
